# amyotrophic lateral sclerosis type 16

Organism: Caenorhabditis elegans
Source: Alliance of Genome Resources disease annotations
Evidence codes: IEA electronic annotation

An amyotrophic lateral sclerosis that has material basis in mutation in the SIGMAR1 gene (SETX) on chromosome 9.

Associated genes (1):
- W08F4.3 (Sigma non-opioid intracellular receptor 1): implicated via orthology, IEA based on ERG2 (Sce), SIGMAR1 (Hsa)

Identifier: DOID:0060207
Synonyms: ALS16; amyotrophic lateral sclerosis 16; amyotrophic lateral sclerosis 16, juvenile
Parent terms: is a amyotrophic lateral sclerosis
